GO term: positive regulation of late endosome to lysosome transport
Species: Homo sapiens
Database: Gene Ontology annotations
Description: Any process that activates or increases the frequency, rate or extent of late endosome to lysosome transport.
Identifier: GO:1902824
Synonyms: up regulation of late endosome to lysosome transport; up-regulation of late endosome to lysosome transport; upregulation of late endosome to lysosome transport
Parent terms: is a regulation of late endosome to lysosome transport; is a positive regulation of vacuolar transport
Regulates: positively regulates late endosome to lysosome transport
Aspect: biological process
Evidence codes: IMP mutant phenotype; TAS traceable author statement

Genes annotated directly (2):
- SNAPIN (SNAP associated protein): involved in, TAS PMID:23949442
- STX11 (syntaxin 11): involved in, IMP PMID:21388490
